Structure: ABplppap
Species: Caenorhabditis elegans
Database: WormBase anatomy annotations
Description: embryonic cell
Identifier: WBbt:0006028
Parent terms: is a embryonic cell

Genes expressed here (5):
- hcp-3 (Histone H3-like centromeric protein hcp-3): uncertain, WBPaper00005281
- hlh-2 (Helix-loop-helix protein hlh-2): WBPaper00002826
- ten-1 (EGF-like domain-containing protein;Teneurin-1;Tox-GHH domain-containing protein): WBPaper00025239
- egl-18 (Putative transcription factor egl-18): WBPaper00004833
- elt-6 (Transcription factor elt-6): WBPaper00004833

Genes expressed here: WBPaper00040986 (34):
- hmg-1.2 (High mobility group protein 1.2)
- F16B12.6 (DUF7747 domain-containing protein)
- lsy-27 (Zinc finger protein lsy-27)
- cnd-1 (Neurogenic differentiation factor 1)
- T22C8.3 (C2H2-type domain-containing protein)
- isw-1 (Chromatin-remodeling complex ATPase chain isw-1)
- hlh-3 (Helix-loop-helix protein 3)
- sma-9 (Transcription factor sma-9)
- lin-13 (Zinc finger protein lin-13)
- C25D7.10 (TPT domain-containing protein)
- ceh-21 (Homeobox protein ceh-21)
- mep-1 (MOG interacting and ectopic P-granules protein 1)
- tlp-1 (Zinc finger protein tlp-1)
- ceh-36 (Homeobox protein ceh-36)
- moe-3 (CCCH-type zinc finger protein moe-3)
- fkh-4 (Forkhead box protein fkh-4)
- sdz-28 (BTB domain-containing protein)
- B0310.2 (C2H2-type domain-containing protein;Putative zinc finger protein B0310.2)
- ZK185.1 (C2H2-type domain-containing protein;Coiled-coil domain-containing protein 52)
- lir-2 (C2H2-type domain-containing protein)
- hsp-3 (Heat shock 70 kDa protein C)
- hlh-26 (Helix-loop-helix protein 26)
- nfyb-1 (Nuclear transcription factor Y subunit nfyb-1)
- die-1 (C2H2-type domain-containing protein)
- dpl-1 (Transcription factor dpl-1)
- egl-27 (Egg-laying defective protein 27;GATA-type domain-containing protein)
- eef-1A.1 (Elongation factor 1-alpha)
- aptf-4 (Transcription factor aptf-4)
- eor-1 (C2H2-type domain-containing protein;Zinc finger protein)
- skr-8 (Skp1-related protein)
- swsn-7 (ARID domain-containing protein;SWI/SNF chromatin remodeling complex subunit swsn-7)
- mml-1 (BHLH domain-containing protein;Protein WBSCR14 homolog)
- attf-2 (AT hook Transcription Factor family)
- irx-1 (Putative iroquois-class homeodomain protein irx-1)
